Relations of Homo sapiens UCK1 in curated interaction databases, through Pathway Commons

UCK1 interacts with ATM (BioGRID) [PMID 31938050]; FGFR3 (IntAct) [PMID 32814053]; GSN (IntAct) [PMID 32814053]; HNRNPK (BioGRID) [PMID 31938050]; HSP90AA1 (BioGRID) [PMID 31938050]; JMJD6 (BioGRID) [PMID 31938050]; KLHL2 (IntAct/BioGRID) [PMID 28514442, 31938050, 33961781]; MPPED1 (IntAct/BioGRID) [PMID 26186194, 28514442, 33961781]; NUBP2 (BioGRID) [PMID 26344197]; PGK1 (BioGRID) [PMID 31938050]; PLA2G12A (IntAct/BioGRID) [PMID 21988832, 31938050]; PRMT5 (BioGRID) [PMID 31938050]; SMG6 (BioGRID) [PMID 29395067]; UCK2 (IntAct/BioGRID) [PMID 28514442, 31938050, 33961781]; UPRT (IntAct/BioGRID) [PMID 26186194, 28514442, 33961781]; USP28 (BioGRID) [PMID 31938050].